microRNA set: Autistic Disorder
Species: Homo sapiens
Database: miEAA, HMDD precursor

microRNAs (38):
hsa-mir-193b hsa-mir-7-1 hsa-mir-23a hsa-mir-363 hsa-mir-598 hsa-mir-106a hsa-mir-181d hsa-mir-486-1 hsa-mir-93 hsa-mir-484 hsa-mir-27a hsa-mir-15a hsa-mir-663a hsa-mir-129-2 hsa-mir-106b hsa-mir-15b hsa-mir-146b hsa-mir-212 hsa-mir-381 hsa-mir-539 hsa-mir-550a-2 hsa-mir-132 hsa-mir-7-2 hsa-mir-146a hsa-mir-140
hsa-mir-95 hsa-mir-21 hsa-mir-92a-2 hsa-mir-550a-1 hsa-mir-431 hsa-mir-23b hsa-mir-432 hsa-mir-652 hsa-mir-92a-1 hsa-mir-129-1 hsa-mir-7-3 hsa-mir-181b-1 hsa-mir-148b
